Organism: Dictyostelium discoideum
Source: Gene Ontology annotations
Aspect: molecular function
Evidence codes: IBA biological aspect of ancestor

Genes annotated directly (1):
- ucpC (mitochondrial 2-oxoglutarate/malate carrier protein): enables, IBA

GO term: thiosulfate transmembrane transporter activity
Enables the transfer of thiosulfate ions, HS2O3(1-), from one side of a membrane to the other.
Identifier: GO:0015117
Synonyms: thiosulphate transporter activity
Parent terms: is a sulfur compound transmembrane transporter activity
